# AT2G01818 binding targets

Organism: Arabidopsis thaliana
Source: Plant Cistrome DAP-seq (O'Malley et al. 2016)
Assay: DAP-seq on native, methylated leaf genomic DNA
Peaks: 1483
Target rule: peak summit from 1,000 bp upstream to 200 bp downstream of the gene start

Genes with a peak near their start (480):
AT4G21110, TGA6, LATE, AT5G02070, PDLP8, AT1G45403, MIR850, GSTF6, HSP17.6A, FUT12, AT5G57250, SK19, ENT1, AT5G17410, SUS6, AT2G21980, ACT7, RER1B, Hsp70-15, ATCSLB05, AT2G17020, AT3G44190, AT1G67920, FIB, AT3G58820,
AT5G23480, AT2G30615, AT4G03040, HSP60, AT1G59725, EYE, AT5G61510, AT2G31985, AT5G11340, RHL2, TIP3;1, AT5G04840, AT1G70949, AT3G60180, AT4G12405, AT4G14300, AT5G15805, AT5G64400, AT4G14270, AT5G47160, AT5G50460, AT3G44704, SGT1A, AT3G18580, AT2G06000,
AT2G37800, AT2G21120, AT5G55970, PBG1, AT2G14880, AT3G08960, CDC48B, SOL1, AT4G29980, AT1G29480, MEE50, AT3G25013, BI1, AT2G24513, HSP70T-2, AT1G20430, RPN1B, PRF3, AT2G25910, AT4G19070, AT5G12040, AT4G26180, AT3G26115, AT1G32620, PHYE,
ALDH3I1, ftsh4, STY2, EMB2107, AT3G26890, AT2G29820, AT3G09405, AT2G44600, AT3G45440, SCL33, AT1G04684, AT3G55573, PRK4, AT5G17190, TOPP1, ZAT7, AT1G27090, GRIK1, AT2G01710, AT3G46390, AT1G66090, AT5G51055, AT3G49720, TRANS11, KTI1,
AT2G18670, AT5G25280, ABCB21, HMA3, AGP19, AT3G03610, ALMT9, AT1G78150, AT1G26900, AT2G20950, AT5G18340, AT2G24680, D2HGDH, PnsB1, ALMT12, AT3G15909, AT5G58480, AT3G25011, AGO1, NOL, GSTU5, AT1G45244, FTSH12, AT4G15545, AT4G14260,
AT2G17030, VIM1, AT5G11330, JAZ10, AT4G11211, AT4G22000, AT5G52901, RIP5, RTFL4, ATERDJ3A, AT2G17036, AT2G43620, FBA8, AT1G45332, RANBP1, RABG3B, AT4G08267, AT2G39855, AT5G60260, AT5G02450, DIP2, AT2G20940, AT2G27200, MYB65, AT1G66553,
DAR6, MIR156h, AT5G60590, AT5G39430, AT3G17350, PRR9, AT1G35660, ORS1, AT1G11110, AT2G07687, AT1G65230, AT1G02420, CCD1, AT4G03120, DREB2A, ROF1, AT5G52540, AT5G11140, AT1G66080, VMA10, AT2G18720, AT1G22110, MTHSC70-2, SPDS3, UBC2,
AT5G58530, AT4G28480, AT5G37490, AT1G22270, AT4G33180, NdhO, AT5G18970, AT5G46600, MIR863, AT3G26510, HSP81-3, AT4G38500, AT4G37022, AT4G15790, AT5G60964, AT2G41233, AT3G09440, ENODL5, SEP2, AT-HSFB2B, ENODL11, AT4G18450, AT2G17975, AT4G22740, FER2,
AT3G04220, SR34b, AT4G08960, AT1G72660, AT2G20142, AT3G55570, AT3G18900, AT4G23680, AT2G23834, AT4G28100, AT5G23490, AT3G20590, PSK6, CYP735A1, AT1G78140, AT1G11100, SYN1, AT2G02900, AT5G18475, NRPB8A, AT1G14205, EMP1, AT3G48400, LIL3:2, RHL41,
AT2G26865, AT5G10320, AT1G67785, AT1G48570, AT4G34290, PI4K GAMMA 7, AT1G03140, AT4G08910, CPN10, AT5G03560, AT5G37480, PNP-A, AT5G14011, AT4G32580, Hop3, AT1G33490, AT4G38060, J3, AT3G56590, CYP72A8, AT1G26660, VAMP726, AT3G02500, CDC48, AT1G30070,
AT5G49555, TPR5, AT1G73380, SCRL4, EXO70B1, AT3G48900, AT5G09890, AT4G27652, ABCB20, AT1G26800, COBL2, AT3G45242, UPL2, HD2C, QWRF7, TOC75-IV, AT5G42170, DRP4A, PNM1, RPL10B, AT4G14290, AT5G55980, AT3G50560, AT1G21350, AT4G32590,
AT5G20820, AT3G47070, NUP155, AT3G48240, AT4G17585, HSP90.1, AT3G61010, AT4G05430, AT2G40290, AT5G08415, CPN60A, SKIP3, AT2G25330, AT3G06545, GLR1.1, CAD2, AT1G13850, AT1G32610, APC7, AT1G23160, CYCB2;2, PCNA2, IMS2, LHCB4.2, MAC5B,
Phox2, AT1G67910, BTI2, COBL10, MIR826a, AT1G32730, AT2G38600, UBP25, PCL1, AT1G29030, AT5G35960, AT2G34370, AT4G29770, PRR7, AT3G20180, LOS2, AT2G43630, AT1G16840, AT5G53100, AT3G26855, AT3G17130, AT3G17020, AT2G01023, AT1G67470, AT3G48237,
AT2G18721, EMB2753, AT1G75980, AT4G31620, DSK2, AT2G20930, AT1G15970, AT4G16008, AT3G05835, TAF7, ZAT6, TIN1, ABCI17, MAC5A, NF-YB13, AT2G22270, AT2G18780, VDAC4, UNE1, AT1G72960, AT1G04645, AT1G14300, AT1G03150, BHLH92, AT3G12050,
RIN3, MCM8, AT2G16460, J2, AT5G60700, AT5G48480, AT1G14200, VAMP724, ACT3, AT5G55840, SK18, AT5G51370, HSFA2, AT4G02920, AT1G31485, TTL4, AT2G15292, AT1G19450, GR1, AT4G05240, AT4G29905, AT1G21340, AGO2, PUX5, CR88,
AT1G69030, AT5G03900, AT5G54560, NAC2, HSP81-2, AT1G01450, NF-YB6, SIC, AT1G26270, GAUT12, AT1G03070, AT5G02811, HSP23.6-MITO, AT1G67690, PDE345, SAUR27, AT5G52010, SAUR28, AT4G14272, AT5G13130, AT1G73320, AT5G09910, ECT2, HSFA7A, SUVR4,
RABB1a, CYP81K1, AT5G57460, AT2G30480, AT5G10880, AT1G51340, DGAT2, AT2G20560, RTFL15, Cpn60beta2, SWC2, ATX1, AT3G18779, DDB1A, AT5G39800, GSTF7, UCNL, cpHsc70-2, EPF2, AT3G07090, AT1G51020, AT1G45242, FBA6, AT4G02425, AT2G46787,
Cpn60beta3, PGK, XRCC3, AT2G18970, Hsp70-2, HSC70-1, AT3G57220, ASG4, AT5G39480, AT5G43660, AT3G50620, AT5G34882, PRP40C, AT3G11770, AT1G29040, AT1G07400, ATS9, AT4G03115, AT5G64395, NTMC2T5.2, AT3G44140, PRE5, AT3G43740, AT5G51440, AT1G64260,
AT2G27580, AT4G03505, AT2G03565, AT1G10330, COPT6, AT2G02750, AT1G02952, AT5G41950, YAO, AtCDC48B, AT3G48220, DDB1B, AT3G23910, SS2, AT5G15810, RP2, PCNA1, PDX1.2, AT5G60963, AT2G26970, PRORP1, AT1G80470, AT4G32610, FD1, EPR1,
KCO3, AT4G12240, AT5G47570, RPS2, AT5G59610

Family: PLATZ
Product: PLATZ transcription factor family protein
GEO sample: GSM1925618
